Disease: mitochondrial DNA depletion syndrome 15
Species: Xenopus tropicalis
Database: Alliance of Genome Resources disease annotations
Description: A mitochondrial DNA depletion syndrome that is characterized by severe intrauterine growth restriction, neonatal-onset hypoglycemia and liver dysfunction, mitochondrial DNA depletion in liver and skeletal muscle, and abnormal mitochondrial morphology observed in skeletal muscle and has material basis in homozygous mutation in the TFAM gene on chromosome 10q21.
Identifier: DOID:0080337
Synonyms: mitochondrial DNA depletion syndrome 15 (hepatocerebral type); MTDPS15; TFAM-related condition
Parent terms: is a autosomal recessive disease; is a mitochondrial DNA depletion syndrome; is a hepatic encephalopathy; is a mitochondrial myopathy
Evidence codes: IEA electronic annotation

Associated genes (1):
- tfam (transcription factor A, mitochondrial): implicated via orthology, IEA based on TFAM (Dme), TFAM (Hsa)
